# Thick skin

Organism: Homo sapiens
Source: DisGeNET, all sources
Class: Finding

Score 0.1 to 0.3 (40):
ADA, ATP7A, COL1A1, ECM1, FBN1, GATA1, IDUA, IL2RG, IL7R, KIT, KIF11, LIG4, LTBP2, LTBP3, SMAD4, MMP2, NOTCH2, NTRK1, PDGFB, RAG1, RAG2, RMRP, RYR1, TYR, UROS,
ADAMTSL2, ABCC9, MAPRE2, SLC45A2, LARP7, CHD7, SMARCAD1, TTC7A, DCLRE1C, VPS33A, GNPTAB, ADAMTS10, ANTXR2, TUBB, SH3PXD2B

UMLS: C0241165
